Organism: Homo sapiens
Source: Alliance of Genome Resources disease annotations
Evidence codes: IAGP association of genotype and phenotype

Associated genes (1):
- GUK1 (guanylate kinase 1): implicated, IAGP

Disease: mitochondrial DNA depletion syndrome-21
A mitochondrial DNA depletion syndrome that is characterized by ptosis, ophthalmoparesis, and myopathic limb weakness, as well as variable hepatopathy and altered T-lymphocyte profiles and that has material basis in homozygous or compound heterozygous mutation in the GUK1 gene, which encodes guanylate kinase-1, on chromosome 1q42.
Identifier: DOID:0051029
Synonyms: MTDPS21
Parent terms: is a mitochondrial DNA depletion syndrome
